# hindgut proper primordium

Organism: Drosophila melanogaster
Source: FlyBase phenotype annotations (phenotypic class, or the anatomical structure affected)

A(n) primordium that develops into some rectum primordium and some large intestine primordium and some small intestine primordium and some embryonic primordium of adult hindgut precursor. It develops from some inclusive hindgut primordium.

Genes whose perturbation gives this phenotype (2):
- byn (brachyenteron): byn<3> PMID:9012492; byn<5> PMID:9012492; byn<2> PMID:9012492; 3 more
- lin (lines): lin<G1> PMID:9477325

Identifier: FBbt:00000441
Parent terms: is a developing embryonic structure; is a primordium; is a posterior ectoderm derivative; part of early extended germ band embryo
